# small nucleolar ribonucleoprotein complex

Organism: Homo sapiens
Source: Harmonizome dataset COMPARTMENTS Curated Protein Localization Evidence Scores
Set type: cellular component
Association: protein-cellular component associations by integrating evidence from manual literature curation
Measurement: association by literature curation

A ribonucleoprotein complex that contains an RNA molecule of the small nucleolar RNA (snoRNA) family and associated proteins. Most are involved in a step of processing of rRNA: cleavage, 2'-O-methylation, or pseudouridylation. The majority, though not all, fall into one of two classes, box C/D type or box H/ACA type. (Gene Ontology, GO_0005732)

Genes (14):
- MPHOSPH10 (M-phase phosphoprotein 10)
- POP1 (POP1 ribonuclease P/MRP subunit)
- NOP10 (NOP10 ribonucleoprotein)
- NAF1 (nuclear assembly factor 1 ribonucleoprotein)
- SNRNP40 (small nuclear ribonucleoprotein U5 subunit 40)
- FBL (fibrillarin rRNA 2'-O-methyltransferase)
- NHP2 (NHP2 ribonucleoprotein)
- NOP56 (NOP56 ribonucleoprotein)
- NOP58 (NOP58 ribonucleoprotein)
- FBLL1 (fibrillarin like rRNA 2'-O-methyltransferase 1)
- RRP9 (ribosomal RNA processing 9, U3 small nucleolar RNA binding protein)
- SNU13 (small nuclear ribonucleoprotein 13)
- POP4 (POP4 ribonuclease P/MRP subunit)
- GAR1 (GAR1 ribonucleoprotein)
